Organism: Caenorhabditis elegans
Source: WormBase phenotype annotations

Genes whose perturbation gives this phenotype (27):
- arp-6 (Actin-like protein C08B11.6): (RNAi) WBPaper00027634
- cfim-1 (Cleavage and polyadenylation specificity factor subunit 5): (RNAi) WBPaper00026593
- cfp-1 (CXXC-type zinc finger protein 1): (RNAi) WBPaper00027634
- cth-2 (Putative cystathionine gamma-lyase 2): (RNAi) WBPaper00026593
- dcr-1 (Death-promoting deoxyribonuclease): (RNAi) WBPaper00026593
- drh-1 (Helicase ATP-binding domain-containing protein;RNA helicase): (RNAi) WBPaper00026593
- ekl-1 (Tudor domain-containing protein): (RNAi) WBPaper00026593
- gld-1 (Female germline-specific tumor suppressor gld-1): (RNAi) WBPaper00013507
- gtbp-1 (Ras GTPase-activating protein-binding protein gtbp-1): (RNAi) WBPaper00027634
- hda-3 (Histone deacetylase): (RNAi) WBPaper00026593
- his-24 (Histone 24): (RNAi) WBPaper00004630
- hpl-2 (Chromobox protein homolog hpl-2): (RNAi) WBPaper00005176
- M03C11.3 (PH domain-containing protein): (RNAi) WBPaper00026593; (RNAi) WBPaper00027634
- mes-4 (Histone-lysine N-methyltransferase mes-4): (RNAi) WBPaper00026593; (RNAi) WBPaper00027634
- mrg-1 (Mortality factor related protein 1): (RNAi) WBPaper00027634
- mut-15 (MUTator): (RNAi) WBPaper00026593
- mut-16 (MUTator): (RNAi) WBPaper00026593; (RNAi) WBPaper00006203
- mut-7 (Exonuclease mut-7): (allele) WBPaper00031962; (RNAi) WBPaper00026593
- rde-2 (CABIT domain-containing protein;SH2 domain-containing protein): (allele) WBPaper00003711
- rde-8 (RNase NYN domain-containing protein): (allele) WBPaper00046393
- rnp-2 (RRM domain-containing protein): (RNAi) WBPaper00026593
- slc-25A42 (Mitochondrial coenzyme A transporter SLC25A42): (RNAi) WBPaper00026593
- sumv-2 (Protein sumv-2): (RNAi) WBPaper00027634
- tceb-3 (Transcription elongation factor B polypeptide 3): (RNAi) WBPaper00026593
- tcer-1 (Transcription elongation regulator 1;WW domain-containing protein): (RNAi) WBPaper00026593
- usp-48 (Ubiquitin carboxyl-terminal hydrolase usp-48): (RNAi) WBPaper00027634
- ZK1127.3 (EAF7 family protein): (RNAi) WBPaper00026593

Phenotype: germline transgene silencing variant
Animals exhibit variations in the homology-dependent transcriptional level silencing of the expression of exogenous DNA that has been introduced into the organism, in the germline, compared to control.
Identifier: WBPhenotype:0001594
Parent terms: is a transgene silencing variant
